Organism: Mus musculus
Source: Mouse Genome Informatics, Mammalian Phenotype annotations of single-gene genotypes

Genes whose perturbation gives this phenotype (4):
- Trim28 (tripartite motif-containing 28): Trim28<chatwo>/Trim28<chatwo> PMID:22110054
- Hand1 (heart and neural crest derivatives expressed 1): Hand1<tm1Jcc>/Hand1<tm1Jcc> PMID:9500551
- Fosl1 (fos-like antigen 1): Fosl1<tm1Wag>/Fosl1<tm1Wag> PMID:11044407
- Nodal (nodal growth differentiation factor): Nodal<TgR(MPSVNeo)413.dRob>/Nodal<TgR(MPSVNeo)413.dRob> PMID:1879365

Further genes annotated to more specific terms (171):
Enpp2, Nubpl, Cr1l, Cops2, Rptor, Mecr, Nup93, Plod3, Pmm2, Knk, Abi1, Smad2, Fgfr2, Syde1, Tlk2, Cherp, Txnrd1, Pomt2, Met, t, Arnt, Birc5, Pomt1, Tfdp1, Cenpa,
Dnmt3l, Cdk12, Ddx3x, Slc31a1, Htt, Gab3, Fen1, Cul3, Tfap2c, Evx1, Thbd, Csnk2b, Pparg, Chm, Kdm6a, Rangap1, Mdfi, Pikfyve, Pcgf6, Cxxc1, Gab1, Gnpnat1, Hemk2, Gmnn, Hnf1b,
Dhx9, Cdh1, Mcrs1, Egfr, Scfd1, Kansl3, Mga, Ptbp1, Lama1, Csde1, Ehmt2, Ptpn11, Tsg101, Esrrb, Taf5, Brca1, Gnl3, Krt8, Dpm1, Nrbp1, Socs3, Sox2, Lamb1, Rad54l2, Pou2f1,
Thoc3, Ncoa6, Lonp1, Rybp, Mfn2, Itgb7, Ldoc1, Erf, Med1, Trrap, Pbrm1, Ctdnep1, Elf5, Sall4, Pofut2, Fzr1, Ssb, Dctn6, Hba, Prl8a2, Fbxl5, Ugcg, Ttpa, Eomes, Denr,
Fhip1a, Cdkn1c, Gt(ROSA)26Sor, Zfp830, Prl4a1, Vps53, Dnm1l, Osbp, Zc3h4, Aurkb, Pdcd7, Asb4, Col4a1, Snx13, Map2k1, Exosc2, Znhit2, Smad4, Vps4b, Tead4, Itgb3, Mesd, Recql4, Cdx2, Rpain,
Tsix, Epcam, Dag1, Fktn, Senp2, Syna, Atad3a, Spint1, Plac1, Zpr1, Egln1, Med20, Pnpla6, Ndufa13, Prdm1, Ctcf, Rbbp4, Znhit1, Mtor, Eny2, Nbn, Il11ra1, Frs2, Mapk14, Med23,
Ppp1r8, Pitrm1, Dad1, Ets2, Rtel1, Cul7, Dut, Bmp5, Elavl1, Polr1d, Prim1, Atp2b1, Alkbh1, Mapk1, Bptf, Smchd1, Hgf, Nf2, Klf5, Terf1, H13

Phenotype: abnormal parietal yolk sac morphology
any structural anomaly of the tissue that consists of two cellular layers (parietal endoderm and trophoblast) separated by a relatively thick nonvascular basement membrane (Reichert's membrane), and acts as a protective layer to supports and facilitates transport of nutrients between the uterine tissue and the yolk sac cavity
Identifier: MP:0011203
Synonyms: abnormal primary yolk sac morphology
Parent terms: is a abnormal extraembryonic tissue morphology
Child terms with annotated genes: abnormal trophectoderm morphology (157); abnormal parietal endoderm morphology (26)
